DEXANABINOL
Homo sapiens, DGIdb

Targets (6):
- GRIN1 (glutamate ionotropic receptor NMDA type subunit 1): TdgClinicalTrial
- GRIN2A (glutamate ionotropic receptor NMDA type subunit 2A): TdgClinicalTrial
- GRIN2B (glutamate ionotropic receptor NMDA type subunit 2B): TdgClinicalTrial
- GRIN2D (glutamate ionotropic receptor NMDA type subunit 2D): TdgClinicalTrial
- GRIN3A (glutamate ionotropic receptor NMDA type subunit 3A): TdgClinicalTrial
- GRIN3B (glutamate ionotropic receptor NMDA type subunit 3B): TdgClinicalTrial
